Organism: Homo sapiens
Source: Enrichr library Rare Diseases AutoRIF Gene Lists
Set type: genes associated with a disease
Resource: https://amp.pharm.mssm.edu/geneshot/

Genes (102):
CYP2D6, BAX, EGF, RB1, BRAF, HLA-B, GSTM1, CASP3, UBC, MUC1, BRCA1, ABO, HGF, GLI1, PTGS2, VIP, BCL2L1, CHIA, PHLDA1, GAN, KIT, CYLD, ERBB2, SUFU, CEACAM5,
CCND1, TP53, LAT, HLA-A, C2, MSH2, KRT5, C3, HPD, VDR, VHL, TARS1, PCNA, PGP, POLE, CYP1A1, NF1, SRC, ARC, MLH1, GAL, IL6, TERT, TNF, KRT1,
BCR, EBP, GLI2, TGFB1, CD4, CD34, MDM2, DICER1, MKI67, GFAP, KY, CDKN1A, CKAP4, PTCH2, CD68, PTEN, POMC, MEN1, GSTM3, CD44, EGFR, STAT3, PRKN, BRCA2, MCC,
ABCG2, SMO, GSTT1, PTCH1, SHH, MC1R, ERBB4, MAL, CA2, MTOR, ESR1, NODAL, SRI, CDKN2A, TG, TP63, TYR, TES, XPA, RET, KRT14, GSTP1, AFP, DR1, SP1,
ITCH, RUNX2

Set: Basal cell carcinoma multiple
